Compound: DESOGESTREL
Species: Homo sapiens
Database: DGIdb

Targets (4):
- AR (androgen receptor): DTC
- ESR1 (estrogen receptor 1): TEND, TdgClinicalTrial
- GMNN (geminin DNA replication inhibitor): DTC
- PGR (progesterone receptor): agonist; ChEMBL, TEND, TTD, TdgClinicalTrial
